Disease: Glial scar
Species: Homo sapiens
Database: DisGeNET, all sources
UMLS: C1262048
Class: Acquired Abnormality

Score below 0.1, mostly text-mined (51):
GFAP GAP43 HGF PDGFRB AGER APP AQP4 NCAN CSPG4 CCN2 CTSB EGR1 F2RL1 FN1 GRN HIF1A IFNB1 CXCL10 LIF MMP2 MMP9 MT-CO2 NTF3 PIK3CA PIK3CB
PIK3CD PIK3CG PPARA PTEN PTGS2 MOK RELA RPS4X CCL2 CCL5 STAT3 SYT1 TG RAB7A MMRN1 SIRT3 RGMA GORASP1 WNK1 LINGO1 CREB3L1 UCN3 RAB7B MIR17 MIR21
MTCO2P12
